# damaged DNA binding

Organism: Homo sapiens
Source: Gene Ontology annotations
Aspect: molecular function
Evidence codes: EXP inferred from experiment; IBA biological aspect of ancestor; IC inferred by curator; IDA direct assay; IEA electronic annotation; IMP mutant phenotype; IPI physical interaction; ISS sequence or structural similarity; NAS non-traceable author statement; TAS traceable author statement

Binding to damaged DNA.

Genes annotated directly (45):
- RPA1 (replication protein A1): enables, IDA PMID:27723717; IDA PMID:27723720; IDA PMID:7700386; IBA
- NBN (nibrin): contributes to, IC PMID:9590180 | enables, IBA; IEA
- UNG (uracil DNA glycosylase): enables, IDA PMID:18973764
- MPG (N-methylpurine DNA glycosylase): enables, TAS PMID:10854423
- OGG1 (8-oxoguanine DNA glycosylase): enables, IDA PMID:14706345; TAS PMID:9223305; IEA
- RAD18 (RAD18 E3 ubiquitin protein ligase): enables, NAS PMID:10884424
- SDE2 (spliceosome associated SDE2): enables, IDA PMID:27906959
- CREBBP (CREB binding lysine acetyltransferase): enables, IDA PMID:24939902; IEA
- ZNF432 (zinc finger protein 432): enables, IDA PMID:37823600
- ERCC5 (ERCC excision repair 5, endonuclease): enables, IDA PMID:32821917
- APTX (aprataxin): enables, IDA PMID:14755728
- DDB1 (damage specific DNA binding protein 1): contributes to, IDA (part of UV-damage excision repair) PMID:22334663 | enables, TAS PMID:8407967
- POLQ (DNA polymerase theta): enables, TAS PMID:10395804
- REV1 (REV1 DNA directed polymerase): enables, IC PMID:10536157; TAS PMID:10536157; IC PMID:11278384; IEA
- ERCC3 (ERCC excision repair 3, TFIIH core complex helicase subunit): enables, NAS PMID:2167179
- CUL4B (cullin 4B): contributes to, IDA (part of UV-damage excision repair) PMID:22334663
- APEX1 (apurinic/apyrimidinic endodeoxyribonuclease 1): enables, IDA PMID:12524539; IDA PMID:14706345; IDA (part of telomere maintenance) PMID:24703901
- TDG (thymine DNA glycosylase): enables, TAS PMID:9489705
- XPC (XPC complex subunit, DNA damage recognition and repair factor): enables, IDA PMID:12509299; IEA
- POLD1 (DNA polymerase delta 1, catalytic subunit): enables, IDA PMID:24939902
- ERCC1 (ERCC excision repair 1, endonuclease non-catalytic subunit): enables, IDA PMID:17720715; IEA; IBA
- RPA2 (replication protein A2): enables, IDA PMID:27723717; IDA PMID:27723720; IDA PMID:7700386
- HMGB1 (high mobility group box 1): enables, IDA PMID:17803946; ISS; IEA
- RBBP8 (RB binding protein 8, endonuclease): enables, IDA PMID:18716619; IBA
- EP300 (EP300 lysine acetyltransferase): enables, IDA PMID:24939902; IEA
- FANCG (FA complementation group G): enables, TAS PMID:9806548
- PCNA (proliferating cell nuclear antigen): enables, IDA PMID:24939902
- AUNIP (aurora kinase A and ninein interacting protein): enables, IDA PMID:29042561
- PARP2 (poly(ADP-ribose) polymerase 2): enables, IDA PMID:34108479
- RPS3 (ribosomal protein S3): enables, IDA PMID:14706345; IDA PMID:15518571; IDA PMID:16737853; IDA PMID:17560175; 1 more
- SIRT6 (sirtuin 6): enables, IDA PMID:31995034; IDA PMID:32538779
- HMGB2 (high mobility group box 2): enables, IDA PMID:8226934; IEA
- RPA3 (replication protein A3): enables, IDA PMID:7700386; IBA
- DDB2 (damage specific DNA binding protein 2): contributes to, IDA (part of UV-damage excision repair) PMID:22334663; IBA | enables, TAS PMID:8407967; IEA; ISS (part of nucleotide-excision repair; occurs in chromatin; directly positively regulates DNA damage sensor activity) PMID:33937266
- NEIL3 (nei like DNA glycosylase 3): enables, IEA; ISS
- XPA (XPA, DNA damage recognition and repair factor): enables, TAS PMID:10946233; IDA PMID:7700386; IEA; IBA
- ERCC4 (ERCC excision repair 4, endonuclease catalytic subunit): enables, IMP PMID:11790111; IBA
- NTHL1 (nth like DNA glycosylase 1): enables, IDA PMID:9927729
- PARP1 (poly(ADP-ribose) polymerase 1): enables, IDA PMID:22683995; IDA PMID:26626479; IDA PMID:26626480; IDA (part of double-strand break repair; occurs in site of double-strand break; directly positively regulates NAD+-protein-serine ADP-ribosyltransferase activity) PMID:27568560; 4 more
- FEN1 (flap structure-specific endonuclease 1): enables, TAS PMID:8007985
- CRY2 (cryptochrome circadian regulator 2): enables, IDA PMID:12627958
- BRCA1 (BRCA1 DNA repair associated): enables, IBA; IEA
- RAD1 (RAD1 checkpoint DNA exonuclease): enables, TAS PMID:9872989
- POLH (DNA polymerase eta): enables, TAS PMID:10385124; IEA
- PNKP (polynucleotide kinase 3'-phosphatase): enables, NAS PMID:10446193

Genes annotated directly: enables, IEA (19):
- CYREN (cell cycle regulator of NHEJ)
- H2AX (H2A.X variant histone)
- HMGB1P1 (high mobility group box 1 pseudogene 1)
- KDM4D (lysine demethylase 4D)
- MSH2 (mutS homolog 2)
- MSH6 (mutS homolog 6)
- NEIL1 (nei like DNA glycosylase 1)
- NEIL2 (nei like DNA glycosylase 2)
- POLB (DNA polymerase beta)
- POLI (DNA polymerase iota)
- POLK (DNA polymerase kappa)
- RAD23A (RAD23 nucleotide excision repair protein A)
- RAD23B (RAD23 nucleotide excision repair protein B)
- TP53BP1 (tumor protein p53 binding protein 1)
- TP63 (tumor protein p63)
- XNDC1N (XRCC1 N-terminal domain containing 1, N-terminal like)
- XRCC1 (X-ray repair cross complementing 1)
- XRCC5 (X-ray repair cross complementing 5)
- XRCC6 (X-ray repair cross complementing 6)

Genes annotated directly: enables, IBA (5):
DCLRE1A, DCLRE1B, DCLRE1C, ERCC2, SMC6

Complexes and other annotated entities (17):
- DNA polymerase zeta complex: enables, IPI PMID:24449906
- DNA mismatch repair MutSalpha complex: enables, IPI PMID:10078208
- UV DNA damage recognition complex DBB1-DBB2: enables, IPI PMID:22822215
- MBD3/NuRD nucleosome remodeling and deacetylase complex: enables, NAS PMID:20693977
- General transcription factor TFIIH complex: enables, NAS PMID:22572993
- CRL4-DDB2 E3 ubiquitin ligase complex, CUL4B variant: enables, ISS
- BRCA1-B complex: enables, NAS PMID:22369660
- Fanconi anemia ubiquitin ligase complex: enables, NAS PMID:22343915
- Fanconi anemia ID complex: enables, IPI PMID:32269332
- PCNA homotrimer: enables, IPI PMID:24939902
- MBD2/NuRD nucleosome remodeling and deacetylase complex: enables, NAS PMID:20693977
- BRCA1-PALB2-BRCA2 homologous recombination DNA repair complex: enables, NAS PMID:19369211
- XPC complex, RAD23B variant: enables, IDA PMID:11279143
- SAGA complex, KAT2A variant: enables, IMP (happens during cellular response to UV) PMID:11564863
- CRL4-DDB2 E3 ubiquitin ligase complex, CUL4A variant: enables, EXP PMID:22118460
- Fanconi anemia FANCM-FAAP24-MHF anchoring complex: enables, IPI PMID:20347429
- TFTC histone acetylation complex: enables, IPI PMID:11406595

Further genes annotated to more specific terms (6):
- POT1 (protection of telomeres 1)
- HMCES (5-hydroxymethylcytosine binding, ES cell specific)
- BLM (BLM RecQ like helicase)
- WRN (WRN RecQ like helicase)
- RECQL4 (RecQ like helicase 4)
- MUTYH (mutY DNA glycosylase)

Identifier: GO:0003684
Parent terms: is a DNA binding
Child terms with annotated genes: oxidized DNA binding (10); DNA-(abasic site) binding (3); single-strand break-containing DNA binding (3)
